hepatocellular clear cell carcinoma
Danio rerio, Alliance of Genome Resources disease annotations

Identifier: DOID:5016
Synonyms: clear cell carcinoma of the liver cells; hepatocellular carcinoma, clear cell type
Parent terms: is a hepatocellular carcinoma
Evidence codes: IEA electronic annotation

Associated genes (6):
- idh1 (isocitrate dehydrogenase (NADP(+)) 1): implicated via orthology, IEA based on IDH1 (Hsa)
- idh2 (isocitrate dehydrogenase (NADP(+)) 2): implicated via orthology, IEA based on IDH2 (Hsa)
- lepa (leptin a): marker via orthology, IEA based on LEP (Hsa)
- lepb (leptin b): marker via orthology, IEA based on LEP (Hsa)
- lepr (leptin receptor): marker via orthology, IEA based on LEPR (Hsa)
- tert (telomerase reverse transcriptase): marker via orthology, IEA based on TERT (Hsa)
